increased interleukin-2 secretion
Mus musculus (genes given as human orthologs), Harmonizome dataset MPO Gene-Phenotype Associations

increase in the production or release of a soluble substance elaborated by antigen- or mitogen-stimulated T-cells which induces DNA synthesis in naive lymphocytes (Mammalian Phenotype Ontology, MP_0008687)

Link: http://www.informatics.jax.org/searches/Phat.cgi?id=MP:0008687
Set type: phenotype
Association: gene-phenotype associations from phenotyping studies of knockout mice
Measurement: association by various assays depending on phenotype

Genes (38):
RNF128 IL15RA STAT6 DMD TIPE2 NFKB2 STK17B VIPR2 STK4 PPARG LGALS1 CTLA4 PPIA LAPTM5 MEFV MOG GPR34 DGKA DTX1 IL20RB HSH2D MBP TNFSF10 IFNG PTPN22
B3GNT6 IL12B TNFRSF21 PDCD1LG2 TNFRSF18 ITGAX MMP1 CBLB TAX1BP1 NDFIP1 SIT1 GNAI2 SOCS3
